# Zaki syndrome

Organism: Mus musculus
Source: Alliance of Genome Resources disease annotations
Evidence codes: IEA electronic annotation; TAS traceable author statement

A syndrome characterized by developmental delay, progressive microcephaly, short stature, and dysmorphic features including sparse scalp hair, cupped ears, wide nose and mouth, short philtrum, and high-arched palate that has material basis in homozygous or compound heterozygous mutation in the WLS gene on chromosome 1p31.3. Additional variable features may include ocular, skeletal, cardiac, and renal anomalies.

Associated genes (1):
- Wls (wntless WNT ligand secretion mediator): implicated, TAS (Wls<em2Jgg>) PMID:34587386; TAS (Wls<em1Jgg>) PMID:34587386 | implicated via orthology, IEA based on WLS (Hsa)

Identifier: DOID:0070473
Synonyms: MICROCEPHALY, PROGRESSIVE, WITH DEVELOPMENTAL DELAY, CUPPED EARS, AND DYSMORPHIC FEATURES; WLS-RELATED CONDITION; WLS SYNDROME; ZKS
Parent terms: is a autosomal recessive disease; is a microcephaly; is a syndrome; is a Congenital Abnormalities; is a Dwarfism; is a Developmental Disabilities
